Dolichyl diphosphate
Homo sapiens, Harmonizome dataset HMDB Metabolites of Enzymes

Link: http://www.hmdb.ca/metabolites/HMDB01513
Set type: metabolite
Association: protein-metabolite associations by manual literature curation
Measurement: association by literature curation

Genes (7):
- DAD1 (defender against cell death 1)
- DDOST (dolichyl-diphosphooligosaccharide--protein glycosyltransferase non-catalytic subunit)
- DOLPP1 (dolichyldiphosphatase 1)
- RPN1 (ribophorin I)
- RPN2 (ribophorin II)
- STT3A (STT3 oligosaccharyltransferase complex catalytic subunit A)
- STT3B (STT3 oligosaccharyltransferase complex catalytic subunit B)
